# TCL1A

Organism: Homo sapiens
Source: Harmonizome dataset Pathway Commons Protein-Protein Interactions
Set type: interacting protein
Association: protein-protein associations from low-throughput or high-throughput protein-protein interaction data
Measurement: association by data aggregation

T-cell leukemia/lymphoma 1A. Overexpression of the TCL1 gene in humans has been implicated in the development of mature T cell leukemia, in which chromosomal rearrangements bring the TCL1 gene in close proximity to the T-cell antigen receptor (TCR)-alpha (MIM 186880) or TCR-beta (MIM 186930) regulatory elements (summarized by Virgilio et al., 1998 [PubMed 9520462]). In normal T cells TCL1 is expressed in CD4-/CD8- cells, but not in cells at later stages of differentiation. TCL1 functions as a coactivator of the cell survival kinase AKT (MIM 164730) (Laine et al., 2000 [PubMed 10983986]).[supplied by OMIM, Jul 2010] (NCBI Entrez Gene Database, 8115)

Genes (10):
AKT1 AKT2 AKT3 ATM CALCOCO2 EP300 FOS H2AC25 JUN JUNB

Link: http://www.ncbi.nlm.nih.gov/gene/8115
